Organism: Homo sapiens
Source: Orphanet rare diseases and associated genes

Associated genes (1):
- CREBBP (CREB binding lysine acetyltransferase): role in the phenotype, PMID:20301699

Disease: Rubinstein-Taybi syndrome due to 16p13.3 microdeletion
Identifier: ORPHA:353281
Parent terms: is a Rubinstein-Taybi syndrome; is a Partial deletion of the short arm of chromosome 16 syndrome
